GO term: anaphase-promoting complex
Species: Aspergillus nidulans FGSC A4
Database: Gene Ontology annotations
Description: A ubiquitin ligase complex that degrades mitotic cyclins and anaphase inhibitory protein, thereby triggering sister chromatid separation and exit from mitosis. Substrate recognition by APC occurs through degradation signals, the most common of which is termed the Dbox degradation motif, originally discovered in cyclin B.
Identifier: GO:0005680
Synonyms: anaphase promoting complex; cyclosome
Parent terms: is a nuclear ubiquitin ligase complex; is a cullin-RING ubiquitin ligase complex
Aspect: cellular component
Evidence codes: IBA biological aspect of ancestor; IEA electronic annotation

Genes annotated directly (3):
- ANIA_05133 (uncharacterized protein): part of, IEA
- ANIA_10206 (CDC26 family anaphase-promoting complex subunit): part of, IEA
- ANIA_03111 (CDC26 family anaphase-promoting complex subunit): part of, IEA

Genes annotated directly: part of, IBA; IEA (9):
ANIA_06854, ANIA_04735, bimE, ANIA_00911, bimA, ANIA_10394, ANIA_08002, ANIA_00905, ANIA_08013

Genes annotated directly: part of, IBA (4):
- ANIA_10258 (anaphase promoting complex subunit 2)
- ANIA_01982 (WD40 repeat domain-containing protein)
- ANIA_02965 (protein cdhA)
- ANIA_00814 (protein cdc20)
